Amygdala
Homo sapiens, Enrichr library Human Gene Atlas

Set type: genes expressed above or below average in a tissue or tissue sample
Resource: http://biogps.org/downloads/

Genes (345):
COL9A3, DZIP1, C1orf52, RNF112, CNIH2, TTYH1, OR52H1, RAPGEF4, AGAP1, GPR37L1, AGPAT3, ZMYND11, DCLK1, GDE1, NTRK3, PRKAR1A, KIFC2, PACSIN1, MTSS2, DIXDC1, MINK1, PKP4, WDR7, LOC402670, ATP2C1,
RBM48, PPP2CB, KLHL2, EPB41L4B, KCNAB1, CNKSR2, PON2, OPTN, GUCY1B1, SEPTIN11, FXYD7, LRRTM1, CENPBD1P, ATL1, EID1, PCMT1, GLUD1, ELOC, HCN2, TRIL, GALNT17, MAPK8IP1, TMEFF1, ENTREP2, C1QL2,
NTRK2, ATP6V1H, RAB6A, GPM6A, SUB1, YWHAB, HSPA13, CERS6, FGFR3, FGF12, RB1CC1, MPDZ, RLIG1, MOXD1, CTNND2, SEMA3E, CPE, RNF11, BEX4, FKTN, PRKCA, UBE3A, SLC7A11, L1CAM, MACIR,
CELSR2, HES4, NAP1L3, TCEAL5, PTPRZ1, CCDC91, SPOCK3, PRRT3, IDS, AMIGO3, VSTM2L, RNF14, SCHIP1, SIN3B, NFYB, JPH3, KCNQ2, BTBD3, LOC342865, PGRMC1, MAPRE3, RPRD1A, FEZF2, STOML1, RTN1,
TMEM35A, PRR12, TCP1, ENC1, NPTN, ATP6V1C1, INSYN1, PCDH19, CYFIP2, ENPP4, ASTN1, SNAPC3, ICAM5, RAB2A, SACS, DKK3, SLC6A1, TOGARAM1, USP46, MAP4K3, EGR3, B3GALT2, KIFBP, GLRB, KCTD1,
WDR47, NALCN, CLASP2, LOC339290, TMEM130, PGAP4, GABRA5, CDH4, MOAP1, FAM131A, PRNP, YWHAH, SYT1, PCLO, ARPP19, CAMK2A, ADGRB3, NRXN2, AK5, CCDC85B, SYN2, SYN1, NLGN1, PALM, NCKAP1,
CDK5R1, LMTK3, HSP90AA1, PCSK2, RTN4, CHST1, CACNG3, SH3GL3, LY6H, GRIN1, SIPA1L1, UFM1, TRIM23, CLPTM1, AQP4, PCDH9, DOCK4, BRSK1, SPAST, LRP1B, GRIA2, GRSF1, KCTD4, TMEFF2, HPCAL4,
DIRAS2, CELF4, CALM1, RAB40B, BRINP3, DTNA, NDFIP1, ATP6V0C, MFF, CDK17, BLTP3B, C6orf120, RTP5, GPM6B, LRRC8B, NPAS3, B4GALT6, KCNH3, EPHA4, SIK3, RFK, MAP2K5, BEGAIN, HDGFL3, GNAI1,
CDC42BPB, METRN, NCAN, SRI, KCNJ4, ABCA2, MAPK8IP2, DLGAP4, LRRC3B, SGSM2, ZNF615, YWHAQ, MINDY3, PIANP, MAPK1, SCRT1, ARHGEF25, TAFA5, CNIH3, WIF1, CEP41, LMO3, PGAP1, KCTD10, DOC2A,
SLC25A22, PKIA, LRFN5, BAIAP2, TPRG1L, ANO4, TUBB2A, JAKMIP1, LYRM9, ARHGEF4, GRM7, B3GALNT1, SKIP, OXR1, PLPPR2, VAMP2, SEC61A2, SNN, AP2A2, SSX2IP, SLC24A3, MAP2K4, RASL10A, MYRIP, HSPH1,
ATP2B1, NDUFA5, CPNE6, DNAJC6, WASF1, SYNGR3, ACTR3B, G3BP2, XYLT1, ETNPPL, PIN1, TCAF1, GABRA2, OLIG1, LINGO1, KIF3A, ARHGAP35, DCLK2, ADGRB2, CCDC92, SYNJ1, RGS20, PNMA8A, MMUT, CBLN4,
NLGN4X, ATP2B4, ANKRD34A, ADAP1, ATP6V1D, PCDHGA3, THRA, IGSF8, NEFL, MAP6, HERC2, VWA5B2, FAXC, TTC7B, SLC1A4, KLC1, GNAL, SCN3B, CAMK2N1, GRM5, NR2E1, RCN2, TAFA2, TRAPPC13, CADM2,
PGBD5, MAPT, NDP, RNF175, DPP6, PPFIA3, STK32C, FSCN1, SYT11, GNAO1, FOXG1, FBXL16, RNF208, PCDH8, NAA30, PSD3, DPP10, TAX1BP1, UBE2D2, RAB5A, SHISA4, PLPPR4, SLC30A3, GRIA1, TSPYL4,
PDE4DIP, NPTX1, PPM1B, TRIM36, CAMK2D, DNAJC30, FAM241B, RGS7BP, NPTXR, NCS1, FAM168A, TMEM158, ANKRD6, UBE2E2, DDN, SBF1, UBE2B, NRSN1, FRRS1L, FGF13
